Organism: Mus musculus
Source: Mouse Genome Informatics, Mammalian Phenotype annotations of single-gene genotypes

Genes whose perturbation gives this phenotype (70):
- Fbxo11 (F-box protein 11): Fbxo11<Jf>/Fbxo11<Jf> PMID:17035249
- Nfib (nuclear factor I/B): Nfib<tm1Hsch>/Nfib<tm1Hsch> PMID:11850179
- Adam17 (a disintegrin and metallopeptidase domain 17): Adam17<tm1Imx>/Adam17<tm1Imx> PMID:9812885; Adam17<tm1.1Bbl>/Adam17<tm1.1Bbl> PMID:17709479; Adam17<woe>/Adam17<woe> PMID:16332269; 5 more
- Gli3 (GLI-Kruppel family member GLI3): Gli3<Pdn>/Gli3<Pdn> PMID:7202526
- Rad23b (RAD23 homolog B, nucleotide excision repair protein): Rad23b<tm1Gvh>/Rad23b<tm1Gvh> PMID:11809813
- Ahdc1 (AT hook, DNA binding motif, containing 1): Ahdc1<em#Oro>/? PMID:35585237
- Raf1 (Raf1 proto-oncogene, serine/threonine kinase): Raf1<tm1Zim>/Raf1<tm1Zim> PMID:9767153
- Limk2 (LIM domain kinase 2): Limk2<Gt(OST80053)Lex>/Limk2<Gt(OST80053)Lex> PMID:23071748
- Rock1 (Rho-associated coiled-coil containing protein kinase 1): Rock1<tm1Sna>/Rock1<tm1Sna> PMID:15753128
- Far (first arch): Far/Far PMID:7440954
- Bcl11b (B cell leukemia/lymphoma 11B): Bcl11b<tm1Jpk>/Bcl11b<tm1Jpk> PMID:12717433; Bcl11b<tm1.2Leid>/Bcl11b<tm1.2Leid> PMID:19092943
- opey: opey/opey PMID:11818962
- Barx2 (BarH-like homeobox 2): Barx2<tm1Rsd>/Barx2<tm1Rsd> PMID:15728386
- Tgfa (transforming growth factor alpha): Tgfa<tm1Ard>/Tgfa<tm1Ard> PMID:8477444; Tgfa<tm1Unc>/Tgfa<tm1Unc> PMID:8477445; Tgfa<wa1-5J>/Tgfa<wa1-5J>; 1 more
- Fras1 (Fraser extracellular matrix complex subunit 1): Fras1<bfb>/Fras1<bfb> PMID:23469164; Fras1<rdf>/Fras1<rdf> PMID:26813283
- Ppp1r13l (protein phosphatase 1, regulatory subunit 13 like): Ppp1r13l<wa3>/Ppp1r13l<wa3> PMID:15661756; Ppp1r13l<wa3-J>/Ppp1r13l<wa3-J> PMID:28069640; Ppp1r13l<woe2>/Ppp1r13l<woe2> PMID:22928477
- Sox11 (SRY (sex determining region Y)-box 11): Sox11<tm1.2Vlf>/Sox11<tm1.2Vlf> PMID:20596238
- Plk2 (polo like kinase 2): Plk2<tm1Rle>/Plk2<tm1Rle> PMID:12972611
- Alx1 (ALX homeobox 1): Alx1<tm1Crm>/Alx1<tm1Crm> PMID:8673125; Alx1<em1Jian>/Alx1<em1Jian> PMID:35127681
- Fgf10 (fibroblast growth factor 10): Fgf10<tm1Ska>/Fgf10<tm1Ska> PMID:9916808
- Eya1 (EYA transcriptional coactivator and phosphatase 1): Eya1<tm1Rilm>/Eya1<tm1Rilm> PMID:10471511
- Pbx1 (pre B cell leukemia homeobox 1): Pbx1<em1Dunw>/Pbx1<em1Dunw> PMID:31625560
- Osr2 (odd-skipped related 2): Osr2<tm1Jian>/Osr2<tm1Jian> PMID:15175245; Osr2<tm3(Osr1)Jian>/Osr2<tm3(Osr1)Jian> PMID:19389375; Osr2<tm1Jian>/Osr2<tm3(Osr1)Jian> PMID:19389375; 2 more
- Six1 (sine oculis-related homeobox 1): Six1<tm1Kwk>/Six1<tm1Kwk> PMID:14695375
- Ednra (endothelin receptor type A): Ednra<tm6(Edn1)Hku>/Ednra<+> PMID:19017795
- Sig (sightless): Sig/Sig<+> PMID:5962396
- Runx2 (runt related transcription factor 2): Runx2<tm1Mjo>/Runx2<tm1Mjo> PMID:14688224
- gp (gaping lids): gp/gp
- Eo (eye opacity): Eo/Eo<+>
- Tbx10 (T-box 10): Tbx10<Dc>/Tbx10<Dc> PMID:15118109
- eob5: eob5/eob5 PMID:23326536
- Scrib (scribbled planar cell polarity): Scrib<tm1.2Phum>/Scrib<tm1.2Phum> PMID:21965329
- Jun (Jun proto-oncogene, AP-1 transcription factor subunit): Jun<tm5.1(Junb)Wag>/Jun<tm5.1(Junb)Wag> PMID:11818961; Jun<tm6.1(Jund)Wag>/Jun<tm6.1(Jund)Wag> PMID:20300111
- Fbxw7 (F-box and WD-40 domain protein 7): Fbxw7<tm1.1Iken>/Fbxw7<+> PMID:29386660
- eob: eob/eob PMID:3149245
- Alx4 (aristaless-like homeobox 4): Alx4<M1Yzcm>/Alx4<M1Yzcm> PMID:23979902; Alx4<Lst-2J>/Alx4<Lst-2J> PMID:25673119; Alx4<Lst-2J>/Alx4<lst-J> PMID:25673119
- Eda (ectodysplasin-A): Eda<Ta-28H>/Y
- Vangl2 (VANGL planar cell polarity 2): Vangl2<tm1.2Mdea>/Vangl2<tm1.2Mdea> PMID:22363783
- Cyp26b1 (cytochrome P450, family 26, subfamily b, polypeptide 1): Cyp26b1<tm1Hmd>/Cyp26b1<tm1Hmd> PMID:15030763
- Spns2 (SPNS lysolipid transporter 2, sphingosine-1-phosphate): Spns2<tm1Tni>/Spns2<tm1Tni> PMID:22723910
- Ski (ski proto-oncogene): Ski<tm1Cco>/Ski<tm1Cco> PMID:9284043
- Fgfr2 (fibroblast growth factor receptor 2): Fgfr2<tm4Lni>/Fgfr2<tm4Lni> PMID:15316116
- Grip1 (glutamate receptor interacting protein 1): Grip1<eb>/Grip1<eb> PMID:10974668
- Dgkd (diacylglycerol kinase, delta): Dgkd<tm1Mtop>/Dgkd<tm1Mtop> PMID:17021016
- Zfp462 (zinc finger protein 462): Zfp462<Tn(pb-Act-RFP)1.090115023-HRAZhu>/Zfp462<Tn(pb-Act-RFP)1.090115023-HRAZhu> PMID:27621227
- Tcf7l1 (transcription factor 7 like 1 (T cell specific, HMG box)): Tcf7l1<tm1.1Bjme>/Tcf7l1<tm1.1Bjme> PMID:22573616
- Foxl2 (forkhead box L2): Foxl2<tm1Gpil>/Foxl2<tm1Gpil> PMID:15056605
- Bld (blind): Bld/Bld<+> PMID:5656921
- Lgr4 (leucine-rich repeat-containing G protein-coupled receptor 4): Lgr4<tm1.2Knis>/Lgr4<tm1.2Knis> PMID:17850793
- Mkks (McKusick-Kaufman syndrome): Mkks<Gt(OST367255)Lex>/Mkks<Gt(OST367255)Lex> PMID:16170314
- Tyro3 (TYRO3 protein tyrosine kinase 3): sky/sky
- Inhbb (inhibin beta-B): Inhbb<tm1Jae>/Inhbb<tm1Jae> PMID:8125256
- Chuk (conserved helix-loop-helix ubiquitous kinase): Chuk<tm1Mka>/Chuk<tm1Mka> PMID:11053261
- Prickle1 (prickle planar cell polarity protein 1): Prickle1<tm1.2Asw>/Prickle1<tm1.2Asw> PMID:25190059
- oe: oe/oe
- Abl1 (Abl proto-oncogene 1, non-receptor tyrosine kinase): Abl1<m1>/Abl1<m1> PMID:2065353
- Frem1 (Fras1 related extracellular matrix protein 1): Frem1<heb>/Frem1<heb> PMID:6793660
- Zfp750 (zinc finger protein 750): Zfp750<tm1b(EUCOMM)Wtsi>/Zfp750<tm1b(EUCOMM)Wtsi> PMID:37115925
- Foxc1 (forkhead box C1): Foxc1<tm1Blh>/Foxc1<tm1Blh> PMID:9635428; Foxc1<ch>/Foxc1<ch>
- Gab1 (growth factor receptor bound protein 2-associated protein 1): Gab1<tm4Wbm>/Gab1<tm4Wbm> PMID:17881575
- fh (fetal hematoma): fh/fh PMID:405279
- Lmo4 (LIM domain only 4): Lmo4<tm1.1Gng>/Lmo4<tm1.1Gng> PMID:16949565
- Nectin1 (nectin cell adhesion molecule 1): Nectin1<tm1Ytk>/Nectin1<tm1Ytk> PMID:15728677
- Dhrs3 (dehydrogenase/reductase 3): Dhrs3<tm1Lex>/Dhrs3<tm1Lex> PMID:24005908; Dhrs3<tm1(NCOM)Mfgc>/Dhrs3<tm1(NCOM)Mfgc> PMID:24733397
- Map3k1 (mitogen-activated protein kinase kinase kinase 1): Map3k1<tm1Yxia>/Map3k1<tm1Yxia> PMID:12941696; Map3k1<tm1Glj>/Map3k1<tm1Glj> PMID:10852963; Map3k1<Ga>/Map3k1<Ga> PMID:15607429
- Egfr (epidermal growth factor receptor): Egfr<tm1Mag>/Egfr<tm1Mag> PMID:7618084; Egfr<tm1Rdk>/Egfr<tm1Rdk> PMID:7630400; Egfr<Wa5>/Egfr<+> PMID:11929848; 2 more
- Dsc1 (desmocollin 1): Dsc1<tm1Dga>/Dsc1<tm1Dga> PMID:11714727
- Hmgb1 (high mobility group box 1): Hmgb1<tm1Meb>/Hmgb1<tm1Meb> PMID:10391216
- Grhl3 (grainyhead like transcription factor 3): Grhl3<tm1Bogi>/Grhl3<tm1Bogi> PMID:16949565
- lg (lid gap): lg/lg PMID:4865553; lg<Ml>/lg<Ml> PMID:14197319; lg<St>/lg<St>; 1 more

Phenotype: eyelids open at birth
open eyes instead of closed at perinatal stage; failure of the upper and lower thin folds of skin and muscle that cover the exposed portion of the eye to fuse completely together during development and an individual is born with the eye(s) uncovered leading to degrees of injury and blindness
Identifier: MP:0001302
Synonyms: open eye lids; open eyelids
Parent terms: is a abnormal eyelid morphology
